microRNA set: phosphotransferase activity for other substituted phosphate groups
Species: Homo sapiens
Database: miEAA, miRPathDB GO Molecular function mature

microRNAs (5):
hsa-miR-106a-5p, hsa-miR-5089-5p, hsa-miR-548az-5p, hsa-miR-548t-5p, hsa-miR-6506-5p
